Organism: Homo sapiens
Source: ChEA3 tissue library, other lower GI
Content: genes co-expressed with the factor in samples of this tissue

Co-expressed genes (300):
RP11-424I3.1, PAICSP4, TEX47, DUTP3, OR5P2, ZNF804B, OR5P3, LHX8, OR5P4P, PPP1R3A, SOX21, PAX9, RPL18AP14, SOX2, AP000857.2, TMPRSS11A, OR5E1P, MTND4LP9, YWHAQP9, USP9YP28, CAPNS2, DPPA2P1, TXNP5, GPR87, GRHL3,
IL1RAPL2, ANKRD20A10P, HNRNPCP6, CTB-56J15.1, RANP2, RPS3AP42, OR52E7P, VN1R76P, IBSP, TEX15, AGKP1, RP11-292B8.2, LDHAL6DP, GPR139, CAPNS1P1, SDAD1P4, FBN2, OFD1P4Y, RP11-232D9.4, TBX5, AC002127.2, EIF4A1P12, ZNF385D, RP11-119H12.4, ELF5,
TATDN2P3, RBM17P3, COL21A1, LUZP2, CTC-830E23.1, AC098592.7, GABRA1, SNX2P2, RP11-656G20.1, DNAJA1P4, RP11-119H12.3, NFU1P2, RBM17P2, SLITRK6, RP1-62D2.4, PTPRZ1, FAT3, RP11-169K19.1, CFL1P7, ST13P16, NDUFB4P2, RAD51AP2, ACTR6P1, OR5P1P, GOT2P1,
DMRTA2, HINT2P1, CTD-2530H12.5, SERPINE4P, IL1RAPL1, RP11-479F13.1, RP11-160H12.3, RP6-60B16.1, CDY4P, DRD1, SLC66A2P1, PSMA6P1, NEK4P1, OXGR1, RP11-87N24.1, NDUFB11P1, RP11-111A24.2, SGO1P1, RP11-459D20.1, HAPLN1, RP11-777B9.5, SIM2, OVCH2, RP11-556O9.3, KRT4,
RP11-777B9.1, SEPTIN14P12, NWD2, PSMA6P4, SCEL, AC005307.3, RP11-395M19.1, RP1-106C24.1, CENPUP2, HNRNPA1P72, ZNF285CP, RARB, RP11-526I8.2, EFL1P1, RPL17P19, RP11-576C2.1, BMP15, SLITRK5, RP11-484D4.3, NKX6-1, LRRTM3, RBM22P1, CTD-2146O16.1, NEUROD4, TBX18,
MTCYBP2, RPS15AP3, CDH26, DSG3, FAT4, FOXP2, RP11-1008M1.1, RP11-673D15.8, RP11-311B14.1, MTND6P32, ZMAT4, H1-6, GFRA1, LSM1P1, ARL2BPP5, AC133141.1, MTND1P24, SRY, RP11-345E19.2, SH3GL3, RBM17P1, AC019070.1, FAM47A, PKP1, STOX2,
SNRPGP1, PDE5A, RP5-1173P7.1, RP11-209D20.2, RP11-5N19.3, AC021876.4, ANXA1, MTCYBP32, WDR49, ANKRD36, R3HDM2P1, SCN7A, CTD-2266L18.1, RP11-753G20.2, KIAA0408, RP11-342L8.2, ARPP21, RP11-415D17.1, RP11-491H9.3, ELAVL2, CNTNAP2, AGTR2, ANKRD36B, RBMS3, RPL23AP33,
CNTNAP4, CALN1, RP11-261B23.2, OR10A3, CADM2, RP11-75A9.1, MTND1P6, ALK, MAGEE2, RP11-17G11.1, VASH2, RP11-353J17.3, SYF2P1, MTCO3P31, RP11-618N24.1, RASSF9, RP11-554L12.2, RP11-111A24.1, MEOX2, OR6C3, RP4-775D17.1, RP4-777G9.1, NRXN1, GABRB2, CISD1P1,
HAUS1P3, RP11-638L3.2, RP11-85L21.5, PGAM1P9, FECHP1, HIGD1AP17, CTB-49A3.1, RP11-328J14.2, JAKMIP2, GAPDHP55, RPA2P1, NMTRQ-TTG12-1, DUTP2, DEUP1, RNF11P2, NUDT19P4, EGFEM1P, KCNT2, MESTP4, RPL12P40, RP11-846F4.10, RP11-90E9.1, SEMA3C, RP11-756D7.1, HSPA4L,
ANKRD36C, CNTNAP3, THAP12P4, DYNLT3P1, RP11-498M14.1, FRMPD4, KCNH8, CNTNAP3B, HMGB1P14, CDH8, SLC5A7, TMEFF2, ATP5MFP1, MDGA2, CTD-2339M3.1, CFAP20DC, ERC2, PLAG1, CYTL1, ZNF283, NTRK2, LRRTM4, ACTR3BP4, CHST9, HADHAP1,
AC092642.1, UTY, SLAMF6, CADM1, USP17L21, TTLL7, HMGB1P28, RP11-211N8.6, RPE65, ZNF804A, NFIB, RP11-24B13.2, DCDC1, DDX11L1, CEP97, RP11-478B11.2, DNAH12, NEXMIF, GBP6, HS6ST2, CTD-2262B20.1, RP11-191A15.2, GLUD1P9, HS3ST5, AC009474.1,
RP11-365D23.2, OR52E8, TRPC6, NPM1P8, MCF2L2, ART1, RP11-81A1.3, CTC-303L1.1, NUP58P1, GRIK3, RP11-762B21.5, MAPK10, RP1-69B13.2, RP11-302F12.4, AK9, SHH, ASCL1, NRK, IRS4, RP1-305G21.1, SNRPGP13, PCDH18, PAX1, OR5BH1P, CA10

Transcription factor: TP63 (tumor protein p63)
